Relations of Homo sapiens DOP1B in curated interaction databases, through Pathway Commons

DOP1B interacts with ATP1A1 (BioGRID) [PMID 33961781]; ATP5F1B (IntAct) [PMID 35914814]; CLEC2D (BioGRID) [PMID 33961781]; CLEC4D (BioGRID) [PMID 34709727]; ECT2 (BioGRID) [PMID 31586073]; EGFR (BioGRID) [PMID 23956138]; ESR2 (BioGRID) [PMID 29509190]; FLT1 (IntAct/BioGRID) [PMID 35384245]; FLT3 (IntAct/BioGRID) [PMID 35384245]; FOXK1 (BioGRID) [PMID 33961781]; FOXK2 (BioGRID) [PMID 33961781]; FPR1 (BioGRID) [PMID 33961781]; GPR182 (BioGRID) [PMID 33961781]; HLA-B (BioGRID) [PMID 33961781]; HLA-DQA1 (BioGRID) [PMID 33961781]; IGHM (BioGRID) [PMID 33961781]; IMMP1L (IntAct/BioGRID) [PMID 31617661]; LAMP2 (BioGRID) [PMID 34079125]; LAMP3 (IntAct/BioGRID) [PMID 28514442, 33961781]; MFSD4A (BioGRID) [PMID 33961781]; MGARP (BioGRID) [PMID 33961781]; MTDH (BioGRID) [PMID 22199357]; MUL1 (BioGRID) [PMID 33961781]; NPTN (BioGRID) [PMID 33961781]; NRP1 (BioGRID) [PMID 34709727].
DOP1B interacts with OPALIN (BioGRID) [PMID 33961781]; PFN1 (BioGRID) [PMID 34079125]; RAB11A (BioGRID) [PMID 34079125]; RAB3B (BioGRID) [PMID 34079125]; RAB4A (BioGRID) [PMID 34079125]; RAB5A (BioGRID) [PMID 34079125]; RAB7A (BioGRID) [PMID 34432599]; RAB9A (BioGRID) [PMID 34079125]; RNF123 (BioGRID) [PMID 29676528]; SDC2 (IntAct/BioGRID) [PMID 28514442, 33961781]; STK16 (BioGRID) [PMID 33961781]; TPTE (IntAct/BioGRID) [PMID 28330616]; TRIM56 (BioGRID) [PMID 29395067]; TRIM67 (BioGRID) [PMID 36215168]; VIRMA (BioGRID) [PMID 29507755]; YWHAH (IntAct/BioGRID) [PMID 36931259].